MP_ABNORMAL_PANCREATIC_BETA_CELL_APOPTOSIS
Mus musculus, MSigDB 2026.2.Mm, Mammalian Phenotype Ontology

change in the timing or the number of pancreatic beta cells undergoing programmed cell death

Exact source: MP:0014116

Members (11):
- Sec61a1 (SEC61 translocon subunit alpha 1)
- Aldh1b1 (aldehyde dehydrogenase 1 family, member B1)
- Pdx1 (pancreatic and duodenal homeobox 1)
- Ddit4l (DNA-damage-inducible transcript 4-like)
- Trib3 (tribbles pseudokinase 3)
- Uox (urate oxidase)
- Alx3 (aristaless-like homeobox 3)
- Col5a3 (collagen, type V, alpha 3)
- Tgfbi (transforming growth factor, beta induced)
- Upk1a (uroplakin 1A)
- Bad (BCL2-associated agonist of cell death)
